Set: PMC4748538-12864 2016 2423 MOESM5 ESM.xlsx-Add Fille 5D Comp Up-Reg genes-Unnamed 4
Species: Homo sapiens
Database: Enrichr library Rummagene signatures
Study: PMC4748538
Set type: gene sets mined from supplementary tables of open-access papers
Resource: https://rummagene.com/

Labelled up (200):
VMA22, TMEM39A, HNRNPAB, KNOP1, DNAJC25, PGM3, PFKM, CIDEB, FNDC3A, DNAJC25-GNG10, PRRG2, SRPRB, SLC25A17, GNE, SRP72, SFXN2, COG5, GNL3, FXN, GOLM2, CSTF2T, GALE, MRS2, UBE2J1, ACAD10,
FKBP14, ALDH18A1, USPL1, ATP13A3, ST7, TNPO1, SLC44A3, MLLT11, PDE12, TSPAN12, NES, AMIGO3, TSLIG3A, ZNF770, STT3A, DHRS1, FABP5P3, HIBADH, TMED2, FAHD1, SAR1A, TRIO, ALOX15, PDHB, ENTPD4,
RASSF3, CDR2, RBM15, CISD2, ADAMTS3, MAGED1, SLC33A1, IMPDH2, FABP4, CCT8, PRRC1, TECTB, ADAMTS9, HSPA8, GALK2, FARSA, YKT6, CLTC, UBE2NL, VPS53, RAB1A, FITM2, VPS36, PICK1, SLC31A1,
ORMDL3, FZD5, PLPP5, PCDH12, CBR4, MRPL15, DNAJB9, SLC35A2, SLC30A5, RNFT1, HDLBP, ERLEC1, KDR, NDUFS1, GNPNAT1, ZNF469, SLC38A3, SLC35E1, SLC38A10, PAIP2B, USO1, BHLHA15, TDG, GMPPB, API5,
PDE4DIP, RGS5, EPRS1, RP2, BMP1, FAM184B, DHFR, SLC39A10, SEC13, FOCAD, MGAT2, UBE2N, ATP1A1, CMAS, FABP5, TM9SF3, SLC39A7, MYO5C, SEC22B, TMOD4, GART, TFG, EIF4G1, KCTD12, UBA5,
TGOLN2, CNPY3, MRTO4, GFPT1, KDELR2, HSPH1, EIF2AK3, NBEA, MAML3, HYOU1, SELENOS, SLC35C1, SEC24D, KDELR3, DENND4A, MYBPC1, LMAN1, KCNJ8, DHX33, CMYA5, BEND5, YWHAZ, SLC39A14, RELCH, LNP1,
MANSC4, ARL1, SMYD2, SPRY4, GASK1B, TSPAN13, SAP18, KANSL2, IGSF9B, COG3, GOLT1B, GOSR2, TCF7L2, RHBDL2, PPIC, LRRC59, ENTPD5, RINT1, SRM, FGR, ZNF750, SRP54, ABCE1, TMEM165, HGH1,
SFT2D2, TUBG1, SEMA3A, SEH1L, MLEC, AMACR, DIO2, FRMPD3, BTC, ZNF667, BNIPL, NELL2, SEC23B, POLR3D, TCIRG1, GPAM, SERP1, MST1R, COPG1, PDGFD, SELENOM, IER3IP1, DHFR2, HIRIP3, NAV3
